# regulation of non-canonical NF-kappaB signal transduction

Organism: Macaca mulatta
Source: Gene Ontology annotations
Aspect: biological process
Evidence codes: IBA biological aspect of ancestor; IEA electronic annotation

Any process that modulates the frequency, rate or extent of the non-canonical NF-kappaB signaling cascade.

Genes annotated directly (6):
- BCL3 (BCL3 transcription coactivator): involved in, IBA; IEA
- NOL3 (nucleolar protein 3): involved in, IEA
- EDA (ectodysplasin A): involved in, IEA
- AKIP1 (A-kinase interacting protein 1): involved in, IEA
- PTPN22 (protein tyrosine phosphatase non-receptor type 22): involved in, IEA; IBA
- RASSF2 (Ras association domain family member 2): involved in, IBA

Further genes annotated to more specific terms (69):
ACTN4, UACA, RELA, NLRP2, PHB1, APP, IFI35, HDAC7, FBXW11, TNFSF11, IL1B, EDARADD, SHARPIN, C1QTNF4, ADGRG3, VCP, ADIPOR1, DDX3X, TCIM, TRIM21, MKRN2, TRIM15, TRIM56, TNF, C1QTNF3,
SASH1, NOD1, LRRC19, NMI, NLRC3, AGO3, TRAF1, DAB2IP, CCL19, PYCARD, TRIM26, TRIM60, SPHK1, PDCD4, TNFRSF11A, A0A5F8A7I1, RBCK1, TREM2, NLRP12, LAPTM5, NR3C2, NFKBIA, IL18R1, HAVCR2, FOXJ1,
NLRP3, AGO1, AGER, NOD2, MAP3K7, EIF2AK2, PPM1B, CCN3, TRIP6, TRIM55, ZC3H12A, TNFSF14, PPM1A, RPS3, IL18, TRIM44, CYLD, PYDC2, SPI1

Identifier: GO:1901222
Synonyms: regulation of NIK/NF-kappaB cascade; regulation of NIK/NF-kappaB signaling; regulation of non-canonical NF-KB signaling; regulation of noncanonical NF-kappaB signaling; regulation of noncanonical nuclear factor kappaB (NF-kappaB) pathway
Parent terms: is a regulation of intracellular signal transduction
Regulates: regulates non-canonical NF-kappaB signal transduction
Child terms with annotated genes: negative regulation of non-canonical NF-kappaB signal transduction (29); positive regulation of non-canonical NF-kappaB signal transduction (45)
